Organism: Homo sapiens
Source: Rat Genome Database disease ontology annotations
Evidence codes: IAGP association of genotype and phenotype

Genes annotated directly (1):
- GABRG2 (gamma-aminobutyric acid type A receptor subunit gamma2): IAGP from ClinVar; IAGP from OMIM; IAGP from ClinVar PMID:11326275; 12 more

Disease: familial febrile seizures 8
A familial febrile seizures that has material basis in heterozygous mutation in the GABRG2 gene on chromosome 5q34.
Identifier: DOID:0111298
Synonyms: familial febrile convulsions 8; FEB8; GEFS+3 familial febrile seizures 8
Parent terms: is a familial febrile seizures
Child terms with annotated genes: Generalized Epilepsy with Febrile Seizures Plus, Type 3 (1); Childhood Absence Epilepsy 2 (1)
